Compound: Cortisol 17-valerate
Species: Homo sapiens
Database: DSigDB
Evidence: approved drug, ChEMBL activity

Targets (1):
- NFE2L2 (NFE2 like bZIP transcription factor 2): Potency 16.4 nM
